Organism: Saccharomyces cerevisiae S288C
Source: Gene Ontology annotations
Aspect: biological process
Evidence codes: IPI physical interaction

Genes annotated directly (1):
- RIE1 (Rie1p): acts upstream of or within, IPI with CDC28 (occurs in cytoplasmic stress granule) PMID:33480968

Further genes annotated to more specific terms (6):
- BRE1 (E3 ubiquitin-protein ligase BRE1)
- CHL1 (DNA helicase)
- DDC1 (Ddc1p)
- DOT1 (histone methyltransferase DOT1)
- RAD6 (E2 ubiquitin-conjugating protein RAD6)
- RAD9 (chromatin-binding protein RAD9)

GO term: negative regulation of G1/S transition of mitotic cell cycle
Any signaling pathway that decreases or inhibits the activity of a cell cycle cyclin-dependent protein kinase to modulate the switch from G1 phase to S phase of the mitotic cell cycle.
Identifier: GO:2000134
Parent terms: is a negative regulation of mitotic cell cycle phase transition; is a negative regulation of cell cycle G1/S phase transition; is a regulation of G1/S transition of mitotic cell cycle
Regulates: negatively regulates G1/S transition of mitotic cell cycle
Child terms with annotated genes: mitotic G1/S transition checkpoint signaling (6)
